Organism: Mus musculus
Source: miEAA, GO Annotations indirect mature

microRNAs (20):
- mmu-miR-132-3p
- mmu-miR-136-5p
- mmu-miR-149-5p
- mmu-miR-17-5p
- mmu-miR-181a-5p
- mmu-miR-1894-3p
- mmu-miR-200b-3p
- mmu-miR-200c-3p
- mmu-miR-22-3p
- mmu-miR-223-3p
- mmu-miR-26a-5p
- mmu-miR-30e-5p
- mmu-miR-324-3p
- mmu-miR-362-5p
- mmu-miR-369-3p
- mmu-miR-374b-5p
- mmu-miR-429-3p
- mmu-miR-539-5p
- mmu-miR-669f-3p
- mmu-miR-7b-5p

microRNA set: positive regulation of anterograde dense core granule transport (GO:1901953)
